Gene set: CALU1
Species: Homo sapiens
Database: Harmonizome dataset CCLE Cell Line Gene Mutation Profiles
Set type: cell line
Association: gene-cell line associations by mutation of gene in cell line
Measurement: gene mutation by hybrid capture sequencing

Genes (81):
- DACH1 (dachshund family transcription factor 1)
- NCOA3 (nuclear receptor coactivator 3)
- AIFM1 (apoptosis inducing factor mitochondria associated 1)
- CHIC2 (cysteine rich hydrophobic domain 2)
- TMEM123 (transmembrane protein 123)
- ACACA (acetyl-CoA carboxylase alpha)
- TAF1L (TATA-box binding protein associated factor 1 like)
- FANCE (FA complementation group E)
- KRAS (KRas proto-oncogene, GTPase)
- ALPK2 (alpha kinase 2)
- NEK2 (NIMA related kinase 2)
- ABCC4 (ATP binding cassette subfamily C member 4 (PEL blood group))
- TNN (tenascin N)
- TRIP11 (thyroid hormone receptor interactor 11)
- FLNB (filamin B)
- TP63 (tumor protein p63)
- ARHGEF12 (Rho guanine nucleotide exchange factor 12)
- PDCD1 (programmed cell death 1)
- TTN (titin)
- ABL2 (ABL proto-oncogene 2, non-receptor tyrosine kinase)
- PIKFYVE (phosphoinositide kinase, FYVE-type zinc finger containing)
- CLTCL1 (clathrin heavy chain like 1)
- ROCK1 (Rho associated coiled-coil containing protein kinase 1)
- DDR2 (discoidin domain receptor tyrosine kinase 2)
- TCF21 (transcription factor 21)
- STAT5A (signal transducer and activator of transcription 5A)
- BCR (BCR activator of RhoGEF and GTPase)
- RECQL4 (RecQ like helicase 4)
- ADAM28 (ADAM metallopeptidase domain 28)
- PAX3 (paired box 3)
- MAP3K14 (mitogen-activated protein kinase kinase kinase 14)
- APC (APC regulator of Wnt signaling pathway)
- MERTK (MER proto-oncogene, tyrosine kinase)
- CEP43 (centrosomal protein 43)
- ETV1 (ETS variant transcription factor 1)
- VEGFC (vascular endothelial growth factor C)
- RPS6KB1 (ribosomal protein S6 kinase B1)
- BRD2 (bromodomain containing 2)
- HNF1A (HNF1 homeobox A)
- ADGRG4 (adhesion G protein-coupled receptor G4)
- NEK3 (NIMA related kinase 3)
- NCAM1 (neural cell adhesion molecule 1)
- HOXA13 (homeobox A13)
- ALS2 (alsin Rho guanine nucleotide exchange factor ALS2)
- TEC (tec protein tyrosine kinase)
- NEK1 (NIMA related kinase 1)
- SPEN (spen family transcriptional repressor)
- MYO3B (myosin IIIB)
- MAML3 (mastermind like transcriptional coactivator 3)
- STK31 (serine/threonine kinase 31)
- GRAMD1B (GRAM domain containing 1B)
- BTK (Bruton tyrosine kinase)
- AKAP9 (A-kinase anchoring protein 9)
- FLI1 (Fli-1 proto-oncogene, ETS transcription factor)
- DFFB (DNA fragmentation factor subunit beta)
- ILK (integrin linked kinase)
- TCL6 (T cell leukemia/lymphoma 6)
- THBS3 (thrombospondin 3)
- ITPR2 (inositol 1,4,5-trisphosphate receptor type 2)
- MLLT3 (MLLT3 super elongation complex subunit)
- ALPK1 (alpha kinase 1)
- EDN1 (endothelin 1)
- BMPR1B (bone morphogenetic protein receptor type 1B)
- BTG1 (BTG anti-proliferation factor 1)
- SORL1 (sortilin related receptor 1)
- NR1H2 (nuclear receptor subfamily 1 group H member 2)
- CDK18 (cyclin dependent kinase 18)
- TGFBR1 (transforming growth factor beta receptor 1)
- TRIO (trio Rho guanine nucleotide exchange factor)
- OBSCN (obscurin, cytoskeletal calmodulin and titin-interacting RhoGEF)
- KAT7 (lysine acetyltransferase 7)
- MCF2 (MCF.2 cell line derived transforming sequence)
- CDK11B (cyclin dependent kinase 11B)
- VPS13B (vacuolar protein sorting 13 homolog B)
- NPM1 (nucleophosmin 1)
- LRP1B (LDL receptor related protein 1B)
- EP300 (EP300 lysine acetyltransferase)
- CDKL2 (cyclin dependent kinase like 2)
- CARD10 (caspase recruitment domain family member 10)
- GRIA3 (glutamate ionotropic receptor AMPA type subunit 3)
- DFFA (DNA fragmentation factor subunit alpha)
